# Bloch Sulzberger syndrome

Organism: Homo sapiens
Source: DisGeNET, all sources
Class: Disease or Syndrome

Score 0.3 or more (1):
IKBKG

Score 0.1 to 0.3 (1):
NSDHL

Score below 0.1, mostly text-mined (39):
COX8A EDA IL4 STAT6 TNF TRAF6 IKBKGP1 AGT AR ARR3 CASP3 CASP9 CASR CD38 CXADR CYP1B1 G6PD IFNA1 IFNA13 MPO MUC1 NF2 NFKB1 PREP PRKAR1A
CCL11 SPG7 TNFRSF1A HAND2 NR1I3 TRIM13 GJB6 SIRT1 SPIN2A SHARPIN CYCSP25 EDARADD PROKR2 CXADRP1

UMLS: C0021171
